ALDH16A1 (Homo sapiens): relations recorded in MSigDB transcription factor motif sets

ALDH16A1 has its expression controlled by ETS2; ETV7; GABPA; GABPB2; KAT2B; PBX1.